Organism: Mus musculus
Source: miEAA, NPInter mature

microRNAs (5):
- mmu-miR-130b-3p
- mmu-miR-194-5p
- mmu-miR-1961
- mmu-miR-6389
- mmu-miR-98-5p

microRNA set: Trnau1ap
